# Neonatal Jaundice

Organism: Homo sapiens
Source: DisGeNET, all sources
Class: Disease or Syndrome

Score 0.3 or more (1):
- NR1I2 (nuclear receptor subfamily 1 group I member 2)

Score 0.1 to 0.3 (1):
- G6PD (glucose-6-phosphate dehydrogenase)

Score below 0.1, mostly text-mined (31):
UGT1A1 GSTM1 UGT1A ABO ACP1 ADA BTD GALT GGT1 GCLC GPI GSTT1 HK1 HMOX1 NPC1 OSM PRL SPTA1 SLC35A2 NR1I3 SLCO1B1 GGTLC1 SLCO6A1 GSTK1 SMIM10L2A
SMIM10L2B GGTLC5P GGTLC3 GGT2P GGTLC4P LOC102724197

UMLS: C0022353
